arginine metabolic process
Drosophila melanogaster, Gene Ontology annotations

The chemical reactions and pathways involving arginine, 2-amino-5-(carbamimidamido)pentanoic acid.

Identifier: GO:0006525
Synonyms: arginine metabolism
Parent terms: is a amino acid metabolic process; is a carboxylic acid metabolic process
Child terms with annotated genes: L-arginine biosynthetic process (2); L-arginine catabolic process (3)
Aspect: biological process
Evidence codes: IBA biological aspect of ancestor; IEA electronic annotation

Genes annotated directly (2):
- arg (arginase): involved in, IEA; IBA
- CG1764 (uncharacterized protein): involved in, IBA

Further genes annotated to more specific terms (4):
Oat Argl Ass Nos
